microRNA set: hsa05214 Glioma
Species: Homo sapiens
Database: miEAA, miRWalk Pathways mature

microRNAs (218):
hsa-miR-383-5p, hsa-miR-30d-5p, hsa-miR-208b-3p, hsa-miR-520b-3p, hsa-miR-199a-3p, hsa-miR-223-3p, hsa-miR-181b-5p, hsa-miR-375-3p, hsa-mir-106b, hsa-let-7d-5p, hsa-miR-34b-3p, hsa-miR-505-3p, hsa-miR-103a-3p, hsa-miR-338-3p, hsa-miR-345-5p, hsa-miR-22-3p, hsa-miR-196a-5p, hsa-miR-608, hsa-miR-302c-3p, hsa-miR-15b-5p, hsa-miR-615-3p, hsa-miR-34c-5p, hsa-miR-346, hsa-miR-519a-3p, hsa-miR-425-5p,
hsa-miR-20a-5p, hsa-miR-126-3p, hsa-miR-140-5p, hsa-miR-20b-5p, hsa-let-7e-5p, hsa-miR-141-3p, hsa-miR-454-3p, hsa-miR-192-5p, hsa-miR-378a-3p, hsa-miR-150-5p, hsa-miR-183-5p, hsa-miR-433-3p, hsa-miR-23a-3p, hsa-miR-335-5p, hsa-miR-200a-3p, hsa-let-7b-5p, hsa-miR-612, hsa-miR-503-5p, hsa-miR-99a-5p, hsa-miR-455-3p, hsa-miR-129-5p, hsa-miR-208a-3p, hsa-miR-30a-3p, hsa-miR-194-5p, hsa-miR-1260b,
hsa-miR-376a-3p, hsa-miR-29c-3p, hsa-miR-34a-5p, hsa-miR-149-5p, hsa-miR-942-5p, hsa-miR-362-3p, hsa-miR-429, hsa-miR-100-5p, hsa-miR-769-5p, hsa-miR-107, hsa-miR-376c-3p, hsa-miR-18b-5p, hsa-miR-219a-5p, hsa-miR-10b-5p, hsa-miR-214-3p, hsa-miR-24-2-5p, hsa-miR-19a-3p, hsa-miR-331-3p, hsa-miR-484, hsa-miR-26b-5p, hsa-miR-191-5p, hsa-miR-1-3p, hsa-miR-204-5p, hsa-miR-654-3p, hsa-miR-138-5p,
hsa-miR-424-5p, hsa-miR-598-3p, hsa-miR-324-5p, hsa-miR-7-5p, hsa-miR-380-5p, hsa-miR-181c-5p, hsa-miR-639, hsa-miR-224-5p, hsa-miR-877-3p, hsa-miR-302d-3p, hsa-miR-92b-3p, hsa-miR-18a-5p, hsa-miR-1226-3p, hsa-miR-200b-3p, hsa-miR-320a-3p, hsa-miR-365a-3p, hsa-miR-29a-3p, hsa-miR-19b-3p, hsa-miR-93-3p, hsa-miR-520h, hsa-miR-675-5p, hsa-miR-124-3p, hsa-miR-449a, hsa-let-7f-5p, hsa-miR-302a-3p,
hsa-miR-205-5p, hsa-miR-146a-5p, hsa-miR-30c-5p, hsa-miR-155-5p, hsa-miR-363-3p, hsa-miR-34b-5p, hsa-miR-222-3p, hsa-miR-605-5p, hsa-miR-106a-5p, hsa-miR-133a-3p, hsa-miR-125a-5p, hsa-miR-494-3p, hsa-miR-93-5p, hsa-miR-657, hsa-miR-744-5p, hsa-miR-21-5p, hsa-miR-374b-5p, hsa-miR-1303, hsa-miR-1285-3p, hsa-miR-301b-3p, hsa-miR-1229-3p, hsa-miR-519b-3p, hsa-miR-449b-5p, hsa-miR-221-3p, hsa-miR-485-5p,
hsa-miR-203a-3p, hsa-miR-143-3p, hsa-miR-1914-3p, hsa-miR-99b-5p, hsa-miR-708-5p, hsa-miR-519e-3p, hsa-miR-9-5p, hsa-miR-16-5p, hsa-miR-145-5p, hsa-miR-27a-3p, hsa-miR-542-5p, hsa-miR-378a-5p, hsa-miR-200c-3p, hsa-miR-122-5p, hsa-miR-130b-3p, hsa-miR-27b-3p, hsa-miR-17-5p, hsa-miR-572, hsa-miR-195-5p, hsa-miR-193b-3p, hsa-miR-505-5p, hsa-let-7c-5p, hsa-miR-10a-5p, hsa-miR-497-5p, hsa-miR-519c-3p,
hsa-miR-92a-3p, hsa-miR-96-5p, hsa-miR-515-3p, hsa-miR-622, hsa-miR-215-5p, hsa-miR-210-3p, hsa-miR-132-3p, hsa-miR-26a-5p, hsa-miR-137-3p, hsa-miR-320b, hsa-miR-30b-5p, hsa-miR-98-5p, hsa-miR-298, hsa-miR-152-3p, hsa-mir-106a, hsa-miR-296-5p, hsa-miR-504-5p, hsa-miR-519d-3p, hsa-miR-744-3p, hsa-miR-3929, hsa-miR-15a-5p, hsa-miR-16-1-3p, hsa-miR-423-5p, hsa-let-7a-5p, hsa-miR-139-5p,
hsa-miR-28-5p, hsa-miR-423-3p, hsa-miR-146b-3p, hsa-miR-106b-5p, hsa-let-7g-5p, hsa-miR-302b-3p, hsa-miR-144-3p, hsa-miR-181a-5p, hsa-miR-29b-3p, hsa-miR-1296-5p, hsa-miR-184, hsa-miR-23b-3p, hsa-miR-25-3p, hsa-miR-181d-5p, hsa-miR-218-5p, hsa-miR-212-3p, hsa-miR-330-3p, hsa-miR-128-3p, hsa-miR-296-3p, hsa-miR-149-3p, hsa-miR-17-3p, hsa-miR-101-3p, hsa-miR-186-5p, hsa-miR-520a-3p, hsa-miR-182-5p,
hsa-miR-451a, hsa-miR-148b-3p, hsa-miR-19b-1-5p, hsa-miR-18a-3p, hsa-miR-32-5p, hsa-miR-216a-5p, hsa-miR-125b-5p, hsa-miR-372-3p, hsa-miR-483-5p, hsa-miR-146b-5p, hsa-miR-299-5p, hsa-miR-133b, hsa-miR-766-3p, hsa-miR-185-5p, hsa-miR-30a-5p, hsa-let-7b, hsa-miR-24-3p, hsa-miR-217-5p
